Organism: Homo sapiens
Source: TFLink, small-scale evidence

Targets (8):
- WASF2 (WASP family member 2): inferred by curator [TRRUST]; PMID 29087512, 19562724
- PSG7 (pregnancy specific beta-1-glycoprotein 7): inferred by curator [TRRUST]; PMID 29087512, 19562724
- PDGFA (platelet derived growth factor subunit A): inferred by curator [TRRUST]; PMID 29087512, 19562724
- MT1E (metallothionein 1E): inferred by curator [TRRUST]; PMID 29087512, 19562724
- ITGB1 (integrin subunit beta 1): inferred by curator [TRRUST]; PMID 29087512, 19562724
- MT1F (metallothionein 1F): inferred by curator [TRRUST]; PMID 29087512, 19562724
- BAMBI (BMP and activin membrane bound inhibitor): inferred by curator [TRRUST]; PMID 29087512, 19562724
- CXCL12 (C-X-C motif chemokine ligand 12): inferred by curator [TRRUST]; PMID 29087512, 19562724

Transcription factor: FOXF2 (forkhead box F2)
